ABC-type putrescine transporter activity
Danio rerio, Gene Ontology annotations

Catalysis of the reaction: putrescine(out) + ATP + H2O = putrescine(in) + ADP + phosphate + H+.

Identifier: GO:0015594
Parent terms: is a ABC-type polyamine transporter activity; is a putrescine transmembrane transporter activity
Aspect: molecular function
Evidence codes: IEA electronic annotation

Genes annotated directly (1):
- atp13a3 (ATPase 13A3): enables, IEA
